Organism: Homo sapiens
Source: Gene Ontology annotations
Aspect: biological process
Evidence codes: IBA biological aspect of ancestor; IEA electronic annotation; IEP expression pattern; IMP mutant phenotype; ISS sequence or structural similarity; NAS non-traceable author statement

Genes annotated directly (6):
- CAMP (cathelicidin antimicrobial peptide): involved in, IMP (occurs in zone of skin) PMID:9182550
- CXCL13 (C-X-C motif chemokine ligand 13): involved in, NAS PMID:15284119
- GSTCD (glutathione S-transferase C-terminal domain containing): involved in, IBA; IEA
- S100A9 (S100 calcium binding protein A9): involved in, IBA
- THBS1 (thrombospondin 1): involved in, IEP PMID:18674744
- VNN1 (vanin 1): involved in, IEA; ISS PMID:14966568

Genes annotated directly: involved in, IEA (5):
NFKBIZ, VCAM1, CCL11, S100A8, SCN11A

Further genes annotated to more specific terms (2):
CEBPB, TNF

GO term: chronic inflammatory response
Inflammation of prolonged duration (weeks or months) in which active inflammation, tissue destruction, and attempts at repair are proceeding simultaneously. Although it may follow acute inflammation, chronic inflammation frequently begins insidiously, as a low-grade, smoldering, often asymptomatic response.
Identifier: GO:0002544
Parent terms: is a inflammatory response
Child terms with annotated genes: granuloma formation (1); chronic inflammatory response to antigenic stimulus (1)
